Organism: Mus musculus
Source: MSigDB 2026.2.Mm, GO molecular function

Members (7):
- Mysm1 (myb-like, SWIRM and MPN domains 1)
- Usp3 (ubiquitin specific peptidase 3)
- Usp22 (ubiquitin specific peptidase 22)
- Usp51 (ubiquitin specific protease 51)
- Usp16 (ubiquitin specific peptidase 16)
- Usp7 (ubiquitin specific peptidase 7)
- Bap1 (Brca1 associated protein 1)

Gene set: GOMF_HISTONE_H2A_DEUBIQUITINASE_ACTIVITY
histone H2A deubiquitinase activity
Exact source: GO:0140950
